microRNA set: P05731 GABA B receptor II signaling
Species: Homo sapiens
Database: miEAA, miRWalk Pathways mature

microRNAs (54):
- hsa-miR-93-5p
- hsa-miR-30a-5p
- hsa-miR-877-3p
- hsa-miR-769-3p
- hsa-miR-29c-3p
- hsa-miR-100-5p
- hsa-miR-103a-3p
- hsa-miR-365a-3p
- hsa-miR-484
- hsa-miR-96-5p
- hsa-miR-193b-3p
- hsa-let-7b-5p
- hsa-miR-192-5p
- hsa-miR-215-5p
- hsa-miR-744-5p
- hsa-miR-92b-3p
- hsa-miR-124-3p
- hsa-miR-106a-5p
- hsa-miR-7-5p
- hsa-miR-16-5p
- hsa-miR-196b-5p
- hsa-miR-186-5p
- hsa-miR-10a-5p
- hsa-miR-33b-5p
- hsa-miR-324-3p
- hsa-miR-1-3p
- hsa-miR-589-3p
- hsa-miR-26b-5p
- hsa-miR-27b-3p
- hsa-miR-423-5p
- hsa-miR-99a-5p
- hsa-miR-23a-3p
- hsa-miR-25-3p
- hsa-miR-182-5p
- hsa-miR-197-3p
- hsa-miR-1296-5p
- hsa-miR-22-3p
- hsa-miR-1260b
- hsa-miR-19b-3p
- hsa-miR-17-5p
- hsa-miR-98-5p
- hsa-let-7d-5p
- hsa-miR-324-5p
- hsa-miR-21-5p
- hsa-miR-101-3p
- hsa-miR-155-5p
- hsa-miR-423-3p
- hsa-miR-181a-5p
- hsa-miR-335-5p
- hsa-let-7e-5p
- hsa-miR-204-5p
- hsa-miR-320a-3p
- hsa-miR-331-3p
- hsa-miR-590-3p
